Organism: Mus musculus
Source: Gene Ontology annotations
Aspect: cellular component
Evidence codes: IBA biological aspect of ancestor; IEA electronic annotation; ISO sequence orthology; ISS sequence or structural similarity

Genes annotated directly (1):
- Zfp207 (zinc finger protein 207): is active in, IBA | located in, ISS; IEA; ISO

GO term: spindle matrix
A proteinaceous, nuclear-derived structure that embeds the microtubule spindle apparatus from pole to pole in a microtubule-independent manner during mitosis.
Identifier: GO:1990047
Parent terms: is a cellular anatomical structure; part of cytoskeleton
